microRNA set: cation channel complex
Species: Mus musculus
Database: miEAA, miRPathDB GO Cellular component mature

microRNAs (6):
- mmu-miR-669b-5p
- mmu-miR-669g
- mmu-miR-488-3p
- mmu-miR-1954
- mmu-miR-33-5p
- mmu-miR-323-3p
